Organism: Mus musculus
Source: miEAA, miRWalk GO mature

microRNAs (18):
- mmu-miR-124-3p
- mmu-miR-125b-5p
- mmu-miR-149-5p
- mmu-miR-155-5p
- mmu-miR-15a-5p
- mmu-miR-17-5p
- mmu-miR-19b-3p
- mmu-miR-223-3p
- mmu-miR-26a-5p
- mmu-miR-298-5p
- mmu-miR-301b-3p
- mmu-miR-30e-5p
- mmu-miR-351-5p
- mmu-miR-362-5p
- mmu-mir-483
- mmu-miR-758-3p
- mmu-miR-7b-5p
- mmu-miR-9-5p

microRNA set: GO0046325 negative regulation of glucose import
